KLF5 18264089 ChIP-ChIP MESCs Mouse
Mus musculus, Enrichr library ChEA 2022

Study: PMID:18264089
Set type: target genes near binding peaks of a transcription factor in ChIP experiments
Resource: https://maayanlab.cloud/chea3/

Genes (85):
Ap1m1 Arl8b Ascl1 Atg4c Atg5 Atoh1 Bmp4 Bmp7 Bnip3 Cd83 Cdkn1a Csnk2a1 Cyld Dennd2a Dlgap1 Dmrt1 Dnajc19 Dnmt3a Dppa3 Dpysl4 Dtnb Fos Foxd3 Foxj2 Gata2
Gjb1 Gpr101 Gsc Hook2 Hoxb13 Hoxb4 Hoxb5 Hoxb9 Hoxc6 Hoxc8 Jarid2 Junb Klf2 Klf4 Klf9 Lefty1 Lefty2 Mkrn1 Msra Nanog Notch3 Nrp2 Otx2 Pawr Pdgfra
Pgs1 Phc1 Pla2g1b Ppp1r12a Prdm1 Pxn Pycr2 Rabif Rad23b Rad51c Rpn1 Rps6ka1 Rybp Sall1 Six1 Six4 Slc2a3 Smarcad1 Snai1 Sncg Socs3 Sox18 Sox2 Sp1 Sp7
Stab2 Tcea2 Tcf15 Tex14 Tmed10 Tpt1 Trpm3 Ube2v1 Zic3 Zmym3
